Ras-related protein Rab-9A (RAB9A)
Therapeutic Target Database, successful target

Gene: RAB9A
Synonyms: RAB9A
Class: Small GTPase superfamily
Function: Involved in the transport of proteins between the endosomes and the trans Golgi network.

Drugs by highest clinical status
Approved: Benzoic Acid (inhibitor)
Investigative: Guanosine-5'-Diphosphate (inhibitor)
